PMC5056151 F2
Homo sapiens, Enrichr library PFOCR Pathways 2023

Study: PMC5056151
Set type: genes read from a pathway figure of a published paper
Resource: https://pfocr.wikipathways.org/

Genes (9):
ABCA1 ABCA7 ABCB1 ABCB1A ABCC1 ABCG2 APOE APP LRP1
